Organism: Homo sapiens
Source: Harmonizome dataset COSMIC Cell Line Gene Mutation Profiles
Set type: cell line
Association: gene-cell line associations by mutation of gene in cell line
Measurement: gene mutation by data aggregation

Genes (532):
AASDH, ABCA2, ABCB1, ABCD2, ABCG5, ACAN, ACAP2, ACLY, ACOD1, ACOT11, ACSL4, ADAM7, ADAMTS1, ADAMTS20, ADAMTS5, ADAMTS7, ADAMTS9, ADAMTSL2, ADCY7, ADD1, ADGRA3, ADGRL2, ADGRV1, ADH1A, AEBP1,
AFG2A, AHNAK2, AHR, AMY1C, ANGEL1, ANKRD50, ANP32CP, AP3M2, AP4E1, APBA3, APOL6, ARHGEF2, ARHGEF38, ARID1A, ARSH, ASB10, ATF3, ATG4A, ATP1A4, ATP6AP1, ATP7B, ATXN3, AVL9, B3GALT1, B3GLCT,
BCAS3, BCO2, BIRC5, BLM, BLTP1, BMPR1B, BRWD1, BTBD8, C2CD2, C9, CACNA1D, CACNA2D2, CACNG4, CAD, CALY, CAPN5, CARMIL2, CARS1, CBLB, CCDC62, CD276, CD44, CD79B, CDC42BPB, CDC42BPG,
CDKN2AIP, CEP170, CEP192, CFAP46, CFAP58, CFH, CHD1, CHRM1, CHST1, CIITA, CLASP1, CLIP3, CLMN, CLSTN3, CLVS1, CNTLN, CNTN6, COL1A2, COL24A1, CPXCR1, CR1L, CSMD1, CSMD2, CSMD3, CTRC,
CTTN, CXCL9, CYB561, CYP11B2, CYP2C9, DACH1, DDIT4, DDR1, DDX12P, DDX31, DDX4, DENND2A, DHODH, DIAPH3, DIP2A, DMBT1, DNAH14, DNAH5, DNAH7, DNASE1L1, DOCK9, DOK1, DSE, DSP, DSPP,
DUOX2, DZANK1, EBF2, ECSIT, EFCAB6, EFHC2, EFR3B, EGF, EIF4A2, EIF4H, ELAPOR1, ENOX2, EPB41L4A, EPC1, EPS15, ERICH6B, ETV3, EVI5, EXOC6B, EYA1, EZH2, FAM161A, FAM78A, FANCD2, FAT2,
FAT3, FBLN1, FBLN2, FBXL9P, FBXO17, FCRL2, FHL1, FHL2, FOXC1, FOXO1, FPGS, FRAS1, FRG1BP, FRMPD4, GABRG3, GADD45A, GALNTL5, GATA6, GBF1, GCM2, GCN1, GCNT2, GDF9, GFRAL, GHRHR,
GOLGA4, GP5, GPR157, GPRIN1, GPRIN2, GRIN2B, GRIN3A, GRM1, GTF3C1, GTPBP2, GUCY1B1, H2BC14, H2BC6, HCN2, HELZ, HEMK2, HIP1, HIVEP2, HLA-B, HLA-C, HNRNPU, HOXD12, HSD17B1, HSPA14, HTR3C,
HTT, HYDIN, ID3, IFT56, IFT70B, IMPDH1, IPO9, IRF8, ITGA2, ITGA8, ITGB6, ITLN1, ITM2C, KALRN, KCNH6, KCNK13, KCTD16, KCTD8, KEL, KIF1B, KIF21A, KIRREL3, KLHL13, KLHL18, KMT2C,
KPNA2, KPNA6, KRT24, KRT25, KRT31, KRT37, KRT7, KRT73, KRTAP3-1, LAMA2, LETM2, LHX6, LINC00470, LIPE, LMOD3, LPCAT4, LRFN1, LRRC32, LTB, MAGEC1, MAGI1, MAGT1, MAN2C1, MAP1A, MAP2,
MAP3K15, MAP3K9, MAST4, MATCAP1, MBOAT4, MCM3AP, MCM4, MDGA2, MEGF6, MGAT4C, MICU2, MLIP, MMP2, MOCOS, MPP2, MRPL39, MSLN, MSRB2, MST1, MTARC1, MTERF2, MTFR1, MTMR3, MTTP, MTUS2,
MUC16, MUC17, MUC4, MYBPC1, MYC, MYH14, MYH7, MYH7B, MYL1, MYO1B, MYO1E, N4BP2, NAF1, NALCN, NAMPTP1, NAV2, NAXD, NCAPD3, NCAPG2, NCOA7, NECAB2, NEDD4, NEU4, NFIX, NFKBID,
NFS1, NID1, NIPA2, NISCH, NPC1, NPR1, NPY1R, NRXN2, NUDCD2, NUDT8, OBSCN, OBSL1, OC90, OCLN, OGDHL, OPRPN, OR10A5, OR10H4, OR10R2, OR10W1, OR1A1, OR2Z1, OR4B1, OR4K14, OR52A5,
OR52N4, OR5M3, OR6C76, OR6F1, OR7A2P, OR7C2, OVGP1, OXR1, P2RY6, PAFAH1B1, PALS2, PATJ, PBRM1, PCDH15, PCDHA7, PCDHB10, PCDHGA7, PCDHGC5, PCYOX1, PDE1C, PDE3A, PDE8A, PDGFRB, PDIK1L, PDX1,
PDZD2, PGM1, PGR, PHB2, PHEX, PHF14, PHF23, PHRF1, PID1, PIEZO1, PIP5K1A, PIP5KL1, PKHD1, PLCD4, PLCE1, PLEK2, PLEKHA5, PNPLA6, POFUT2, POLI, POLR1G, POM121L2, PPL, PRAME, PRND,
PRPF3, PRPS1L1, PRRC2C, PRSS12, PSMD2, PTGR2, PTPN21, PTPRE, PUS3, PXDN, RAB2B, RAB40B, RAC1, RACK1, RAD51AP2, RANBP17, RAPGEF2, RBM20, RBM27, RBMXL2, RBP3, RBPMS, RET, RGS9, RIPOR2,
RMDN2, RNF103, RNF213, ROBO2, RPL12, RXRA, SAFB, SATL1, SCRN1, SEL1L, SELENOW, SEMA3A, SEMA5A, SERPINB11, SERPINF2, SF3B1, SGIP1, SH2D1B, SIGLEC9, SIPA1L3, SIRT2, SLAIN1, SLC12A1, SLC13A2, SLC16A12,
SLC22A6, SLC25A32, SLC25A45, SLC5A1, SLC5A6, SLC5A9, SLC6A7, SLC7A14, SLC7A2, SLC7A4, SLIT2, SNRNP200, SNTB1, SPATA13, SPATA31F1, SPEF2, SPG7, SPINK5, SRFBP1, ST3GAL2, ST6GAL2, STAC, STAG3, STEAP2, STON1-GTF2A1L,
STRAP, STX7, STXBP5, STYXL1, SUGT1, SYCE1, SYNGR2, SYT1, SYT14, SZT2, TACC2, TBATA, TCEA1, TCTN2, TEPSIN, TGFA, TLCD4, TLL1, TLN1, TMEM132D, TMEM207, TMEM25, TOB1, TOM1, TOMM40L,
TP53, TPO, TPTE, TRAF4, TRIM71, TRIOBP, TRMT44, TRPM2, TSHR, TTN, TUBB8, TULP2, TYRO3, UACA, UBA6, UBL4A, UGT8, ULK2, ULK4, UNC13D, UQCRQ, USH2A, USP15, USP47, VPS35,
VPS53, VSTM2L, WDPCP, WDR36, WDR87, WFS1, XAB2, XCR1, XIRP1, XIRP2, YIPF1, ZBTB32, ZC3H11A, ZC3HC1, ZFP82, ZFYVE26, ZMYM6, ZMYND10, ZNF165, ZNF226, ZNF234, ZNF268, ZNF33B, ZNF44, ZNF493,
ZNF517, ZNF569, ZNF681, ZNF812P, ZNF880, ZP3, ZSCAN1

Set: U-698-M
disease: lymphoma, B cell (Cell Line Ontology, CLO_0009462)
